Extrapyramidal muscular rigidity
Homo sapiens, Human Phenotype Ontology gene annotations

Muscular rigidity (continuous contraction of muscles with constant resistance to passive movement).

Identifier: HP:0007076
Parent terms: is a Rigidity; is a Abnormality of extrapyramidal motor function
Child terms with annotated genes: Progressive extrapyramidal muscular rigidity (4)

Genes with this phenotype in their diseases (13):
- ADAR (adenosine deaminase RNA specific): Aicardi-Goutières syndrome (ORPHA:51, frequent)
- ATP6AP2 (ATPase H+ transporting accessory protein 2): X-linked intellectual disability, Hedera type (ORPHA:93952, frequent)
- HLA-DQB1 (major histocompatibility complex, class II, DQ beta 1): inherited Creutzfeldt-Jakob disease (OMIM:123400)
- IFIH1 (interferon induced with helicase C domain 1): Aicardi-Goutières syndrome (ORPHA:51, frequent)
- LSM11 (LSM11, U7 small nuclear RNA associated): Aicardi-Goutières syndrome (ORPHA:51, frequent)
- OPA3 (outer mitochondrial membrane lipid metabolism regulator OPA3): Autosomal dominant optic atrophy and cataract (ORPHA:67036, occasional)
- PRNP (prion protein (Kanno blood group)): inherited Creutzfeldt-Jakob disease (OMIM:123400)
- RNASEH2A (ribonuclease H2 subunit A): Aicardi-Goutières syndrome (ORPHA:51, frequent)
- RNASEH2B (ribonuclease H2 subunit B): Aicardi-Goutières syndrome (ORPHA:51, frequent)
- RNASEH2C (ribonuclease H2 subunit C): Aicardi-Goutières syndrome (ORPHA:51, frequent)
- RNU7-1 (RNA, U7 small nuclear 1): Aicardi-Goutières syndrome (ORPHA:51, frequent)
- SAMHD1 (SAM and HD domain containing deoxynucleoside triphosphate triphosphohydrolase 1): Aicardi-Goutières syndrome (ORPHA:51, frequent)
- TREX1 (three prime repair exonuclease 1): Aicardi-Goutières syndrome (ORPHA:51, frequent)

Further genes annotated to more specific terms (3):
MICU1 TAF1 MAPT
